Cancer stem cell, Breast, Breast cancer
Homo sapiens, CellMarker 2.0

Papers: Homophilic CD44 Interactions Mediate Tumor Cell Aggregation and Polyclonal Metastasis in Patient-Derived Breast Cancer Models. Cancer discovery 2019 (PMID 30361447)
Tissue: Breast
Condition: Breast cancer

Marker genes (2):
- CD44 (CD44 molecule (IN blood group)): experiment (PMID 30361447)
- ALDH: experiment (PMID 30361447)
